amine N-methyltransferase activity
Mus musculus, Gene Ontology annotations

Catalysis of the reaction: S-adenosyl-L-methionine + an amine = S-adenosyl-L-homocysteine + a methylated amine. Acts on primary, secondary and tertiary amines.

Identifier: GO:0030748
Parent terms: is a S-adenosylmethionine-dependent methyltransferase activity
Aspect: molecular function
Evidence codes: IBA biological aspect of ancestor; IEA electronic annotation; ISO sequence orthology; ISS sequence or structural similarity

Genes annotated directly (1):
- Inmt (indolethylamine N-methyltransferase): enables, IEA; ISS; IBA; ISO
